# NONHSAG010522

Organism: Homo sapiens
Source: miEAA, NPInter mature

microRNAs (31):
hsa-miR-23c hsa-miR-382-5p hsa-miR-502-5p hsa-miR-340-5p hsa-miR-23a-3p hsa-miR-501-3p hsa-miR-6893-3p hsa-miR-487a-3p hsa-miR-134-5p hsa-miR-130a-3p hsa-miR-30b-3p hsa-miR-23b-3p hsa-miR-186-3p hsa-miR-384 hsa-miR-1224-3p hsa-miR-27b-3p hsa-miR-582-3p hsa-miR-211-3p hsa-miR-425-5p hsa-miR-202-3p hsa-miR-136-3p hsa-miR-3681-3p hsa-miR-485-3p hsa-miR-539-3p hsa-miR-141-3p
hsa-miR-6884-5p hsa-miR-3118 hsa-miR-323a-3p hsa-miR-216a-3p hsa-miR-200a-5p hsa-miR-147b-3p
